Gene set: 15572690-SuppTable5a
Species: Mus musculus
Database: Enrichr library GeneSigDB
Study: PMID:15572690
Set type: gene signatures transcribed from tables of published papers
Resource: https://pubmed.ncbi.nlm.nih.gov/22110038/

Genes (58):
- Dpm3 (dolichyl-phosphate mannosyltransferase polypeptide 3)
- Foxp1 (forkhead box P1)
- Diaph1 (diaphanous related formin 1)
- AC159277.2
- AC158913.1
- Atp2a3 (ATPase, Ca++ transporting, ubiquitous)
- Sfpq (splicing factor proline/glutamine rich (polypyrimidine tract binding protein associated))
- Wnk1 (WNK lysine deficient protein kinase 1)
- Bag6 (BCL2-associated athanogene 6)
- Hivep1 (human immunodeficiency virus type I enhancer binding protein 1)
- Top2b (topoisomerase (DNA) II beta)
- Micos13 (mitochondrial contact site and cristae organizing system subunit 13)
- Tmem208 (transmembrane protein 208)
- Arl8b (ADP-ribosylation factor-like 8B)
- Ero1b (endoplasmic reticulum oxidoreductase 1 beta)
- Cox17 (cytochrome c oxidase assembly protein 17, copper chaperone)
- Fbxw11 (F-box and WD-40 domain protein 11)
- Polr2a (polymerase (RNA) II (DNA directed) polypeptide A)
- AC131120.1
- Mrps24 (mitochondrial ribosomal protein S24)
- Wsb1 (WD repeat and SOCS box-containing 1)
- Golga4 (golgin A4)
- Fmc1 (formation of mitochondrial complex V assembly factor 1)
- Antkmt (adenine nucleotide translocase lysine methyltransferase)
- Ubr4 (ubiquitin protein ligase E3 component n-recognin 4)
- Fam76b (family with sequence similarity 76, member B)
- Foxm1 (forkhead box M1)
- Ganab (alpha glucosidase 2 alpha neutral subunit)
- Zfp746 (zinc finger protein 746)
- SNORD35
- Ndufs6 (NADH:ubiquinone oxidoreductase core subunit S6)
- Mapk14 (mitogen-activated protein kinase 14)
- Ddx17 (DEAD box helicase 17)
- Cnot3 (CCR4-NOT transcription complex, subunit 3)
- Ciao1 (cytosolic iron-sulfur protein assembly 1)
- Sec31a (SEC31 homolog A, COPII coat complex component)
- Baz2a (bromodomain adjacent to zinc finger domain, 2A)
- Chd7 (chromodomain helicase DNA binding protein 7)
- Micos10 (mitochondrial contact site and cristae organizing system subunit 10)
- Pcbd2 (pterin 4 alpha carbinolamine dehydratase/dimerization cofactor of hepatocyte nuclear factor 1 alpha (TCF1) 2)
- E2f8 (E2F transcription factor 8)
- Was (Wiskott-Aldrich syndrome)
- Cited2 (Cbp/p300-interacting transactivator, with Glu/Asp-rich carboxy-terminal domain, 2)
- Sptbn1 (spectrin beta, non-erythrocytic 1)
- Apaf1 (apoptotic peptidase activating factor 1)
- BC005537 (cDNA sequence BC005537)
- Smc4 (structural maintenance of chromosomes 4)
- Arid1a (AT-rich interaction domain 1A)
- Cltc (clathrin heavy chain)
- Sem1 (SEM1, 26S proteasome complex subunit)
- Elob (elongin B)
- Smarca2 (SWI/SNF related BAF chromatin remodeling complex subunit ATPase 2)
- Copa (coatomer protein complex subunit alpha)
- Grb2 (growth factor receptor bound protein 2)
- Atp5mj (ATP synthase membrane subunit j)
- Fmnl1 (formin-like 1)
- Ythdc1 (YTH domain containing 1)
- Marchf6 (membrane associated ring-CH-type finger 6)
